Organism: Homo sapiens
Source: Harmonizome dataset GO Cellular Component Annotations 2015
Set type: cellular component

Genes (8):
TNNT2, TNNC1, TNNC2, TNNT1, TNNT3, TNNI2, TNNI1, TNNI3

Gene set: troponin complex
A complex of accessory proteins (typically troponin T, troponin I and troponin C) found associated with actin in muscle thin filaments; involved in calcium regulation of muscle contraction. (Gene Ontology, GO_0005861)
Link: http://amigo.geneontology.org/amigo/term/GO:0005861
